# PMC8377039-mmc2.xlsx-up 3D-Gene Names

Organism: Homo sapiens
Source: Enrichr library Rummagene signatures
Set type: gene sets mined from supplementary tables of open-access papers
Resource: https://rummagene.com/

Labelled up (365):
ACSL4, ACTL6A, AGRN, AKAP1, AKR1B1, ALDH6A1, ALDOA, ALDOC, ALPG, ALPI, ALPP, AMPD2, ANAPC7, ANGPTL4, ANLN, ANPEP, ANXA8, ANXA8L1, APOB, APOE, ASPSCR1, ATP1A1, ATP1B1, ATP2B1, ATP5F1A,
ATP5F1B, ATP5F1C, ATP6V0C, ATP6V0D1, ATP6V1A, ATP6V1B2, BROX, BUB3, BUD23, CAT, CCDC51, CCDC86, CCNT1, CD9, CDCP1, CDH1, CEBPB, CEMIP, CHD8, CHMP2A, CLTC, CMAS, COASY, COG1, COG2,
COL6A1, COL6A2, COL6A3, COL7A1, CPNE3, CTDP1, CTHRC1, CTSD, DARS1, DAXX, DBR1, DCAF13, DCN, DDOST, DDX47, DDX51, DDX54, DNAJA1, DNAJA2, DNAJB1, DNAJB11, DNAJC3, DNAJC7, DSG2, DSP,
EBF2, EEF1B2, EEF1G, EFEMP1, EHD3, EIF2B3, EIF2B4, EIF4A3, EPPK1, ERF, ERLEC1, ERO1A, ERP44, ESRP1, FBL, FBN1, FDFT1, FERMT1, FKBP5, FRG1, FTH1, GANAB, GATAD2B, GDF15, GIT1,
GNAI3, GNL3, GOLGA5, GPN1, GSR, GTF2F1, GTF3C4, GYS1, H1-0, H1-10, H1-2, H1-5, HADHB, HDAC2, HK2, HMGA1, HMGCS1, HNRNPLL, HPS6, HS2ST1, HSP90B1, HSP90B2P, HSPA13, HSPA5, HSPA9,
HSPD1, HYOU1, ICAM1, IFIT1, IFIT1B, IFIT3, IFRD1, IGF2BP3, IKBIP, IRF6, ITGA2, ITGA5, ITGB4, JUP, KATNAL2, KDM5C, KIF2C, KIFC1, KLC4, L1CAM, LAD1, LAMA3, LAMA4, LAMB3, LAMC2,
LAMP1, LAMP2, LARS2, LDLR, LGALS1, LGALS3BP, LMAN1, LRBA, LSS, LUC7L2, LYAR, MACROH2A1, MACROH2A2, MAGEA10, MAGEA11, MAGEA3, MAGEA4, MAGEA6, MAGEA8, MAGEA9, MAGEA9B, MAK16, MANBA, MAP2K1, MAP3K7,
MBD1, MCCC2, MED17, MFGE8, MKLN1, MLF2, MMP1, MMP2, MMP3, MOGS, MORC3, MPHOSPH10, MRM3, MRPL38, MX1, MX2, MYH9, NAMPT, NCDN, NCLN, NDRG1, NDUFA10, NELFCD, NFKB2, NGDN,
NID1, NID2, NOL10, NOL11, NOP58, NOSIP, NPC1, NPC2, NPM1, NSA2, NUDCD3, NUP35, NUP54, NUP85, NUP88, NVL, OAS2, OAS3, OGFR, OS9, OSBPL8, P4HA1, P4HA2, P4HB, PALS1,
PARP12, PCOLCE, PDE12, PDE4DIP, PDHX, PDIA3, PDIA6, PDLIM2, PFKFB2, PGK1, PHB1, PHB2, PI4K2A, PKP1, PKP2, PKP3, PLA2G4A, PLIN2, PLOD1, PLOD2, PNP, PNPT1, POGLUT2, POLR3A, PPIA,
PPIL4, PPP1R13L, PRPF19, PRPF3, PSMD6, PTGS1, PTGS2, PURA, PURB, PUS1, PUS7, RAE1, RCC1, RCN1, RCOR1, RIF1, RIGI, RIOK1, RNF114, RNMT, RPL18, RPL23, RPL27A, RPL7L1, RPN2,
RPS14, RPS16, RRM2B, RRP15, RRP1B, RRP9, RRS1, RTCB, RTKN, RUVBL1, RUVBL2, S100A11, S100A4, SACK1H, SARM1, SARS2, SCAF11, SDC2, SDC4, SDCBP, SEH1L, SEL1L, SERPINB2, SERPINB5, SERPINE2,
SF3B3, SFRP1, SH3KBP1, SLC2A1, SLC38A1, SLC3A2, SLC4A1AP, SLC7A5, SMARCC1, SMC5, SMN1, SMN2, SMNDC1, SOD2, SP140, SP140L, SQLE, SQOR, SQSTM1, SRPK2, SRSF4, SSRP1, STC1, STOML2, STXBP2,
SYNC, TACC1, TAF6, TBL3, TEX264, TF, TFPI2, TGFBI, THBS1, THBS2, THOC5, TMEM165, TNC, TP63, TRAFD1, TRMT1, TRMT10C, TSLIG3B, TTF2, TUBB4B, TXNDC5, TYMP, UHRF1, UQCRC1, UQCRC2,
USP28, UTP15, UTP18, UTP4, VCP, VDAC1, VPS53, WDR12, WDR18, WDR46, WNT5A, WRNIP1, WTAP, XAB2, XDH

Study: PMC8377039
